Organism: Candida dubliniensis CD36
Source: Gene Ontology annotations
Aspect: cellular component
Evidence codes: IEA electronic annotation

Genes annotated directly (1):
- GPA2 (guanine nucleotide-binding protein subunit alpha): part of, IEA

GO term: heterotrimeric G-protein complex
Any of a family of heterotrimeric GTP-binding and hydrolyzing proteins; they belong to a superfamily of GTPases that includes monomeric proteins such as EF-Tu and RAS. Heterotrimeric G-proteins consist of three subunits; the alpha subunit contains the guanine nucleotide binding site and possesses GTPase activity; the beta and gamma subunits are tightly associated and function as a beta-gamma heterodimer; extrinsic plasma membrane proteins (cytoplasmic face) that function as a complex to transduce signals from G protein-coupled receptors to an effector protein.
Identifier: GO:0005834
Parent terms: is a plasma membrane protein complex; is a GTPase complex; part of extrinsic component of cytoplasmic side of plasma membrane
